Disease: autosomal recessive progressive external ophthalmoplegia 1
Species: Rattus norvegicus
Database: Rat Genome Database disease ontology annotations
Description: A chronic progressive external ophthalmoplegia that has material basis in homozygous or compound heterozygous mutation in the POLG gene on chromosome 15q26.1.
Identifier: DOID:0111522
Synonyms: PEOB1; progressive external ophthalmoplegia with mitochondrial dna deletions, autosomal recessive 1
Parent terms: is a Progressive External Ophthalmoplegia with Mitochondrial DNA Deletions, Autosomal Recessive
Evidence codes: ISO sequence orthology

Genes annotated directly (3):
- Fbn2 (fibrillin 2): ISO from ClinVar PMID:25326637
- Pms2 (PMS1 homolog 2, mismatch repair system component): ISO from ClinVar PMID:10199405
- Polg (DNA polymerase gamma, catalytic subunit): ISO from OMIM; ISO from ClinVar PMID:11431686
